Relations of Homo sapiens EGFLAM in MSigDB transcription factor motif sets, through Pathway Commons

EGFLAM has its expression controlled by CRX; ELF2; ETS1; ETS2; FOXF2; FOXO4; GATA1; GFI1; LEF1; MAZ; PITX2; RORA; SOX9; VSX1; ZEB1.